Organism: Homo sapiens
Source: miEAA, miRPathDB GO Biological process mature

microRNAs (9):
hsa-miR-663a, hsa-miR-9-3p, hsa-miR-199a-5p, hsa-miR-6825-5p, hsa-miR-153-3p, hsa-miR-200c-3p, hsa-miR-199a-3p, hsa-miR-451a, hsa-miR-126-3p

microRNA set: behavior
